# intestinal enterochromaffin enteroendocrine cell differentiation

Organism: Macaca mulatta
Source: Gene Ontology annotations
Aspect: biological process
Evidence codes: IEA electronic annotation

The process in which relatively unspecialized cells acquire specialized structural and/or functional features of an intestinal enterochromaffin enteroendocrine cell. Enterochromaffin enteroendocrine cells are found in the gastrointestinal mucosa and secrete serotonin and some neurotransmitters including enkephalins and substance P.

Genes annotated directly (1):
- PAX4 (paired box 4): involved in, IEA

Identifier: GO:7770020
Synonyms: type EC enteroendocrine cell differentiation
Parent terms: is a enteroendocrine cell differentiation; is a neuroendocrine cell differentiation
